Organism: Homo sapiens
Source: Enrichr library Data Acquisition Method Most Popular Genes
Set type: genes that appear most often in gene set libraries or data types
Resource: http://amp.pharm.mssm.edu/Enrichr

Genes (100):
- ACP2 (acid phosphatase 2, lysosomal)
- ADNP (activity dependent neuroprotector homeobox)
- ALG6 (ALG6 alpha-1,3-glucosyltransferase)
- ALKBH2 (alkB homolog 2, alpha-ketoglutarate dependent dioxygenase)
- ANKHD1 (ankyrin repeat and KH domain containing 1)
- AQR (aquarius intron-binding spliceosomal factor)
- ASF1B (anti-silencing function 1B histone chaperone)
- CEP95 (centrosomal protein 95)
- CHD9 (chromodomain helicase DNA binding protein 9)
- CITED2 (Cbp/p300 interacting transactivator with ED-rich tail 2)
- CRBN (cereblon)
- DCLRE1B (DNA cross-link repair 1B)
- DDIT4 (DNA damage inducible transcript 4)
- DEPDC1B (DEP domain containing 1B)
- DHDDS (dehydrodolichyl diphosphate synthase subunit)
- DNA2 (DNA replication helicase/nuclease 2)
- DUSP6 (dual specificity phosphatase 6)
- ENO1 (enolase 1)
- ERAL1 (Era like 12S mitochondrial rRNA chaperone 1)
- EXT1 (exostosin glycosyltransferase 1)
- FKBP9 (FKBP prolyl isomerase 9)
- FLJ40852
- FMC1 (formation of mitochondrial complex V assembly factor 1)
- FOS (Fos proto-oncogene, AP-1 transcription factor subunit)
- GADD45A (growth arrest and DNA damage inducible alpha)
- GATC (glutamyl-tRNA amidotransferase subunit C)
- HCG25 (HLA complex group 25)
- HES1 (hes family bHLH transcription factor 1)
- HIRA (histone cell cycle regulator)
- HNRNPUL1 (heterogeneous nuclear ribonucleoprotein U like 1)
- HPD (4-hydroxyphenylpyruvate dioxygenase)
- ID2 (inhibitor of DNA binding 2)
- ID3 (inhibitor of DNA binding 3)
- JARID2 (jumonji and AT-rich interaction domain containing 2)
- JUN (Jun proto-oncogene, AP-1 transcription factor subunit)
- KCTD5 (potassium channel tetramerization domain containing 5)
- KLF6 (KLF transcription factor 6)
- KLF9 (KLF transcription factor 9)
- LOC284385
- LRRC37A3 (leucine rich repeat containing 37 member A3)
- MACROD1 (mono-ADP ribosylhydrolase 1)
- MED19 (mediator complex subunit 19)
- MED23 (mediator complex subunit 23)
- MED4 (mediator complex subunit 4)
- MEIS1 (Meis homeobox 1)
- MIR663A (microRNA 663a)
- MIRLET7I (microRNA let-7i)
- MRPL39 (mitochondrial ribosomal protein L39)
- MRPL40 (mitochondrial ribosomal protein L40)
- MTIF2 (mitochondrial translational initiation factor 2)
- MYC (MYC proto-oncogene, bHLH transcription factor)
- NDUFAF1 (NADH:ubiquinone oxidoreductase complex assembly factor 1)
- NDUFS7 (NADH:ubiquinone oxidoreductase core subunit S7)
- NOP10 (NOP10 ribonucleoprotein)
- NOXA1 (NADPH oxidase activator 1)
- NRP2 (neuropilin 2)
- ODR4 (odr-4 GPCR localization factor homolog)
- PIM1 (Pim-1 proto-oncogene, serine/threonine kinase)
- PLEKHJ1 (pleckstrin homology domain containing J1)
- POLDIP3 (DNA polymerase delta interacting protein 3)
- POLR1F (RNA polymerase I subunit F)
- PPP1R15B (protein phosphatase 1 regulatory subunit 15B)
- PPP6R1 (protein phosphatase 6 regulatory subunit 1)
- PRPF18 (pre-mRNA processing factor 18)
- PTMA (prothymosin alpha)
- RBM15 (RNA binding motif protein 15)
- REV3L (REV3 like, DNA directed polymerase zeta catalytic subunit)
- RO60 (Ro60, Y RNA binding protein)
- RPS15 (ribosomal protein S15)
- RPS20 (ribosomal protein S20)
- SAMD4B (sterile alpha motif domain containing 4B)
- SF3A2 (splicing factor 3a subunit 2)
- SF3A3 (splicing factor 3a subunit 3)
- SLC39A13 (solute carrier family 39 member 13)
- SLC9A1 (solute carrier family 9 member A1)
- SMG7 (SMG7 nonsense mediated mRNA decay factor)
- SNHG7 (small nucleolar RNA host gene 7)
- SNORD54 (small nucleolar RNA, C/D box 54)
- SPAG5-AS1 (SPAG5 antisense RNA 1)
- SPRED2 (sprouty related EVH1 domain containing 2)
- SPRYD4 (SPRY domain containing 4)
- SSBP1 (single stranded DNA binding protein 1)
- STAT3 (signal transducer and activator of transcription 3)
- SULF2 (sulfatase 2)
- TBL1XR1 (TBL1X/Y related 1)
- TLE3 (TLE family member 3, transcriptional corepressor)
- TOMM22 (translocase of outer mitochondrial membrane 22)
- TPD52L2 (TPD52 like 2)
- TRIAP1 (TP53 regulated inhibitor of apoptosis 1)
- TRIB1 (tribbles pseudokinase 1)
- TRIP4 (thyroid hormone receptor interactor 4)
- TTK (TTK protein kinase)
- TWNK (twinkle mtDNA helicase)
- XTBD1 (XRN2 binding domain containing 1)
- ZC3H10 (zinc finger CCCH-type containing 10)
- ZCWPW1 (zinc finger CW-type and PWWP domain containing 1)
- ZFP36L1 (ZFP36 like 1 zinc finger CCCH-type)
- ZNF460 (zinc finger protein 460)
- ZNF830 (zinc finger protein 830)
- ZNRD2 (zinc ribbon domain containing 2)

Gene list: ChIP-seq
